Gene set: chmp3
Organism: Homo sapiens
Source: Harmonizome dataset GeneRIF Biological Term Annotations
Set type: biological term
Association: gene-biological term associations from literature-supported statements describing functions of genes
Measurement: association by literature curation
charged multivesicular body protein 3. This gene encodes a protein that sorts transmembrane proteins into lysosomes/vacuoles via the multivesicular body (MVB) pathway. This protein, along with other soluble coiled-coil containing proteins, forms part of the ESCRT-III protein complex that binds to the endosomal membrane and recruits additional cofactors for protein sorting into the MVB. This protein may also co-immunoprecipitate with a member of the IFG-binding protein superfamily. Alternative splicing results in multiple transcript variants. Read-through transcription also exists between this gene and the upstream ring finger protein 103 (RNF103) gene. [provided by RefSeq, Nov 2010] (NCBI Entrez Gene Database, 51652)

Genes (8):
VPS4A, CHMP2A, STAMBP, CHMP2B, VPS4B, IST1, CSNK2A1, CHMP3
